Organism: Homo sapiens
Source: Harmonizome dataset GO Biological Process Annotations
Set type: biological process
Association: gene-biological process associations from curated gene annotations
Measurement: association by literature curation

Genes (30):
CASQ2 KCNE1 CAV3 KCNAB1 YWHAE ANK3 KCNRG ACTN2 FHL1 CAV1 AKAP9 GALR2 CACNA1D WWP2 KCNJ1 ANK2 NPPA NOS1AP NEDD4 RNF207 CAB39 ATP1B2 NEDD4L STK39 ATP1B3
GAL ATP1B1 KCNE2 AKAP6 OXSR1

Gene list: regulation of potassium ion transmembrane transporter activity
Any process that modulates the frequency, rate or extent of potassium ion transmembrane transporter activity. (Gene Ontology, GO_1901016)
Link: http://amigo.geneontology.org/amigo/term/GO:1901016
